Organism: Homo sapiens
Source: Harmonizome dataset DISEASES Text-mining Gene-Disease Association Evidence Scores
Set type: disease
Association: gene-disease associations from automated text-mining of biomedical literature
Measurement: association by text-mining

Genes (7):
- AACS (acetoacetyl-CoA synthetase)
- TES (testin LIM domain protein)
- SLC5A7 (solute carrier family 5 member 7)
- PGRMC1 (progesterone receptor membrane component 1)
- GRP (gastrin releasing peptide)
- ALK (ALK receptor tyrosine kinase)
- CD5 (CD5 molecule)

Set: tracheal cancer
A respiratory system cancer that is located_in the trachea. (Human Disease Ontology, DOID_11920)
